Secondary motor area, layer 6b
Mus musculus (genes given as human orthologs), Harmonizome dataset Allen Brain Atlas Adult Mouse Brain Tissue Gene Expression Profiles

Set type: tissue
Association: gene-tissue associations by differential expression of gene across tissues
Measurement: gene expression by in situ hybridization

High expression (528):
SRPX, YBX2, UBE2E2, TREML2, GPR176, KRT80, GK5, CLK3, PNPLA5, MYL4, SPATA31F1, NUDT19, PIP4K2C, VWDE, RABGAP1L, MRPL38, DNM1, SERINC2, ANTXRL, GGPS1, ALG6, DENND4B, NDUFC2, NLRP3, FAM227B,
BPIFA3, RAP1GDS1, CHN1, OR4E2, TEX47, MPHOSPH9, TBC1D25, TBC1D24, GALNT14, FPR2, SDK2, SGTB, HIVEP1, LPCAT4, KIAA1217, PFKP, PTPN11, OSTN, NAALADL1, MLF2, IP6K3, EPHB6, CDIPT, MYO3A, KCTD17,
DIP2B, ABCB7, INPPL1, FANCD2, CORIN, POLR1C, GLB1L2, USH2A, SREBF2, TMEM151A, CADM4, TUT4, CYP17A1, DYRK2, VPS35, PHRF1, CHIT1, POLL, OR10J5, COL12A1, LIPN, PTPN20, P3H2, ZNF287, CHSY3,
PIK3R2, PTP4A1, VPS13A, CDON, ZSWIM4, C1orf210, FAM76A, AFG1L, MADD, NOPCHAP1, KCNIP3, METTL9, OPA3, DKK3, ATP2A2, TMEM74, SCAMP5, HACD4, CRISP1, MLYCD, ARL5B, ASAP2, PASK, ADRA1A, SSBP3,
SLC2A9, SMYD5, ATP6V1D, ORC4, ROCK2, TBR1, TRIM50, RAP1GAP2, DTWD2, FAM13C, TMEM63C, PRICKLE1, PCNP, AHR, MTERF2, DCLRE1C, ADAM18, ATG16L1, CLCF1, PPP2R2C, SCFD1, CFAP251, ALDOA, VPS4B, PDCD1LG2,
CHMP6, RXFP2, EID1, TM4SF5, LACTB2, CGAS, LYPD5, LDHC, NCBP2, OPLAH, CDKL3, UNC5A, ATF6, FAM131B, C6orf163, TTC9B, RGS13, SLC26A5, BMP3, PRADC1, RNASE12, SLITRK1, ATP6V0D1, BABAM2, SAA2-SAA4,
NDST1, FAM117B, RAI1, VSIG10L, IL17RA, AFP, LYST, NAT2, MMP17, HS3ST2, RGS11, SLC50A1, MTR, PIP4K2A, TMEM45A, ABCD2, IER5, MLLT3, ACTR6, CDH11, VTI1A, SYT8, ARHGAP23, ST6GAL2, KRT16,
UQCC4, DUSP7, IGSF21, KRT31, ATP6V0E2, VIPR1, PTGS1, FAM163B, RELL1, RUNX2, ERBIN, PER3, FXYD7, EMSY, ARHGAP25, IMP4, CWH43, DNAJC5B, MBIP, ZNF365, PAK5, PDPK1, SMAP1, EPS15, C1orf56,
TAS2R10, NCKAP1, LIMCH1, RAB39B, CADM2, ATP6V0C, SLC16A7, EDC4, TFEB, GRK1, TYROBP, LENG9, PI15, XRN1, TMEM50A, ABCB6, FLRT1, CRYL1, BZW1, HK1, FBXW7, ELL2, NCALD, PPP3CB, NCF4,
NUDT3, TANC2, SCAI, GRIK3, TLE4, JADE2, SHLD1, YWHAE, GCDH, C1R, ASPSCR1, HERC4, TPGS2, CENPO, ZNF274, IRF4, REG4, CA13, DDX41, RAI14, RAD23B, LRFN2, NPTX1, SV2B, ZSCAN5B,
CREG2, KAT14, SAP30BP, BBLN, NPNT, DMRT1, CHGB, PRKAR1B, SNAP25, FER, CEL, KLF10, TRPM5, MARCHF10, FTMT, ADGRF1, FAM20A, DSG3, ENO3, DYDC2, ROS1, GRK4, NPTX2, SEMA4B, NPEPL1,
KBTBD2, ZNF260, PPID, IFT54, PSME4, SYT12, PLD1, TNPO2, PPP3R1, THNSL2, USP7, CYP2C8, NT5C3A, ZBTB6, TAS2R13, SPG7, DIRAS2, ATP2B2, ADAMTS7, GNG12, TIMMDC1, ASAP1, HECW2, NECAB3, LOC100505767,
PHF21A, SHBG, ALX4, TMEM178A, TBC1D30, SCG3, CYB5A, PGAP1, ODAM, RNF141, RNF114, ANG, LEFTY2, OOEP, GNRHR, SH3GL2, ICA1, PIANP, AFAP1L1, P4HA1, SLC25A43, STRN4, NUDT15, CNTLN, STIM2,
ATP10B, WIPF2, MAPK8IP1, ATP13A1, RNF24, KBTBD4, MAP1LC3A, TPD52, API5, PSMB10, RAD18, DOC2A, MAP3K5, PLCL2, RASSF6, COPS7A, SLC1A2, MPHOSPH10, GRM3, CCDC28A, BSN, TCP1, RNF186, GPD1, NCF1,
GZF1, CCL5, MSX2, MYO5A, OR56A4, TSPAN5, KCNH7, PTK2, APBA2, C1orf162, SMTNL1, GTPBP1, TRUB2, RNF133, ZC3H12D, TOX, IRF2, IGFBP4, ELP5, RMDN1, SFT2D1, RUBCN, PSMD2, KLHDC3, ARPP19,
OGFRL1, OR8H1, ABCD1, SLC39A2, VCL, C8orf34, WDR5, FAM234B, PPP1CB, NLN, PRKCE, ALDH1B1, ACYP1, ASH1L, MAPK11, MED14, ZDHHC24, RAB11FIP4, DENND4A, TELO2, ERCC1, RANBP6, NINJ2, SLC36A1, GFRA2,
C4orf46, CAMK1G, SPRY2, PDE1A, MYBPHL, TMEFF1, RAB6B, SSTR4, SLC30A5, STK32C, GINS1, BANP, RAB26, ZAR1, SIM1, FUT9, STX6, TSC2, TRIM23, DPM2, CAP2, GRM8, GP9, SWSAP1, AMHR2,
KCTD13, RTN4RL2, FBLN2, CHRM3, WDR45B, KLF9, LRRC38, CENPK, KCND1, JCAD, RPTOR, PCDHA12, CACNB4, TP53INP2, ATP7A, FAM47A, PRKCB, ADRB1, RPH3A, SPRED3, CD34, FMN2, PGAM5, B3GALT2, GADL1,
ETV5, RANBP9, CENPI, GBA2, SLC25A42, OC90, LRP1, CORT, C1orf50, BRK1, ADSS2, B3GNT3, SPAM1, PFKL, SLA, UMPS, CSTA, SPN, GBP5, FRMPD4, GIPC1, CDK1, CD2BP2, SASH3, SLC60A1,
ZFTA, OR4N5, PRSS35, GPAT2, USP13, CD2AP, RTN3, COX15, DPM1, SMIM23, TBP, CEP89, ADAMTS8, DLST, MMP1, HNMT, HIP1R, LIN7B, MARS2, TTC7A, ZNF408, TP63, SULF2, APOL6, ADCY1,
USP12, CCDC175, CDC25B, ANXA7, EID2, LOXL4, CATSPERZ, ZNF296, TESPA1, IGSF9B, PCDHA13, BTBD8, JMY, TLE1, TRIAP1, SPOCK1, WNT10A, FRRS1L, CAND1, C8A, DUSP14, BORCS6, RTN1, LARGE1, CMKLR1,
SYN1, MPP7, SRPK1

Low expression (507):
GPR141, STK3, CDH17, EBF3, HSD17B2, PRELP, UNC13D, SLC45A2, MPP4, AEBP1, CRYBG3, LOC100507656, ACCS, ASF1B, ATAD2B, TREML1, ANKUB1, IL7R, SSC4D, FSCN3, TTLL3, TMCO4, PDPN, NLRP5, UBE2F,
ZNF598, DPY19L4, SMC1B, FBRS, DIPK1C, PIGV, TSR3, TMEM185B, CD19, SCGB3A2, HOXD8, MAP2K2, AGPAT2, MPZL2, TMEM225, PARD3, CHAD, ATP2C2, RCL1, SLC9A3, RETN, CDHR1, ANKRD65, SLAMF9, TICAM1,
LTBP1, LAMA1, DTNA, ACADSB, CPSF3, ZNF362, PIF1, PATZ1, FIGNL1, NMUR2, ITIH5, FGD5, CST3, SNX27, CFAP206, COA4, LYZL1, ELK3, KARS1, CALB2, LIMS1, EGFL6, ELMO3, FASLG, CHPT1,
SPON2, ARHGAP30, MBOAT1, SLC41A3, MPPED2, BTLA, SYTL3, SLC39A12, HYAL3, DHX34, FN1, UBE2C, GBP6, RNF222, VPREB3, GK, ID4, ITIH2, PRR15, COL1A2, LCP1, TIMP2, LCA5L, MMEL1, BTN1A1,
SLC35D4, MCOLN3, SYNE1, PRRG4, TXLNA, GSTM4, ISLR, ZC3H12C, GAL, RABEP2, DGKK, SPMAP2L, TNFRSF13C, APOE, GJA8, CNDP1, TBC1D4, SPARC, TMCC2, TEX22, IKZF1, MMP9, NUP43, ENDOG, PTRHD1,
CDKL4, IL13RA1, UCP2, ARHGAP17, CXCL10, PRR5, LIM2, ZIC2, ZNF750, MATN3, PRDX6, GPR171, CAMK2D, IGSF6, AGFG2, ZNF551, VIL1, GDF9, LPIN3, OAZ2, GBP2, PP2D1, LCTL, TMPRSS6, GJD3,
ATP1B2, ZNF420, HADH, CNTFR, ADAM32, BTG1, CDH22, CUX2, TMEM234, TG, EFCAB11, OGFOD3, IGFBP2, ALOX5AP, ALDH9A1, KCNK13, RFX3, ABCB4, OR4Q3, DBP, CAV1, PSTPIP1, G6PC1, TXNRD2, STAT3,
MEX3A, PROCR, CCL22, FAIM, PGM3, MRPS18C, PLCB3, CMTM3, MMP8, GALNT1, UGT1A3, ZNF496, BCL2L10, GPR151, CLK2, SHH, OR2V2, OR52I2, NSG1, PLAAT3, EMC9, EPB41L5, BCL2A1, IPO13, SPMIP9,
MS4A3, C1QTNF3, RAD9B, TMEM204, PRLHR, GMIP, ACKR5, TLR7, ITGB5, MBD5, EFL1, SSPOP, NUBPL, OR4M1, TNS2, SLC18A1, LCN10, IFI35, IVD, MAP3K1, CHRM5, CRYBB1, SLC16A4, ZFHX3, GJA1,
ZCCHC8, BTNL2, TMEM232, TFB1M, ARMH4, SCUBE3, QPRT, ZCWPW1, TARM1, DNAH10, ASTL, MMP21, VAT1L, PEG10, LIPE, DMBT1, FAM20C, FHIT, BMP6, FBXO10, CHST6, MUSTN1, C3, RRAD, LEP,
CNPY1, IL1R2, CARD9, SFRP2, CHIA, CD177, CDH26, POU4F3, LCK, GARIN1B, CNTD1, IL2RB, MCEMP1, PATL2, DCDC2, TMEM255B, NME8, TMEM267, INHBC, PCSK6, SLAMF6, C10orf62, P2RY13, CELA1, LIN9,
PLLP, IRF1, SDC4, ISL1, SHANK2, STON1, FGFR3, TMEM219, TIMP3, DRC11, RAB19, SNX5, SRPRA, OTP, SERPIND1, INSRR, COL11A1, ADGRG4, FMOD, BIRC7, S100A3, FAM193A, ABCG8, SP110, NGB,
LAMB2, MARCHF8, SH2D1B, LRP5, BTBD16, GORASP2, IGSF23, CCDC137, TMEM181, TRAF3IP3, CACUL1, CYSRT1, NIF3L1, CYB5B, TSTD1, ELOC, TERF2IP, NOD2, RBM47, VWA1, S100A9, FAM217A, PRSS37, HOXD10, SACK1H,
SAMD4A, PHKB, CRISPLD2, COLEC12, CBLN4, OR4C45, KRTAP13-2, DCAF4, EMP3, SEC31B, FIGN, IDH3G, GLRA3, WFIKKN2, PCDHB16, GJA5, ROBO4, MRGPRX1, DBI, CLDN10, TFCP2, PSPC1, CBR1, PRDM16, LHX9,
LRAT, CNTNAP2, SDCBP2, BAIAP2L1, TRDN, RFXANK, BBC3, TMPRSS12, CLEC4G, GCKR, SARNP, CACHD1, PRDM5, CLEC6A, TRIML1, KMO, TFAP2B, ANKRD6, ATL3, LYG1, RHOH, MRPL35, ERMAP, ERICH3, KIF23,
TNK1, SLC6A11, TIMM22, EPHX1, REX1BD, CLEC4D, IL1R1, CXCR5, KMT5C, MAGEB18, GPR108, PFDN2, CYP39A1, TRABD, CRTAP, ZNF521, PPCS, PDE6B, ADAM28, REG3G, SLC10A6, DNER, DMC1, FBXL21P, CSDC2,
DCDC1, ITGB3BP, KICS2, C12orf42, KRT25, ZBBX, MRPL27, ASPH, LOC100652824, REC8, CNBD2, PAK2, ASB6, GOLT1A, CREB3L3, GEMIN6, ANGPT1, FBLN5, SYPL2, SLC35G1, PAPOLA, EPS15L1, EHD4, GNA14, TRAPPC2L,
L2HGDH, GFI1B, TMEM95, TEX55, RNASEH2B, HAP1, HIGD1A, PEAR1, HAUS8, EIF3G, CCDC136, CCT3, SOX13, PPP1R14B, LGALS9B, URB2, FABP6, RAD51AP1, STOM, KCTD19, CD14, FSHB, ARL5A, KCNE4, PALM2AKAP2,
EMD, LGALS8, SH3BP1, SEPTIN6, OTOS, NOTCH3, SMCO2, KIRREL2, COL9A1, PKD1L3, ECEL1, PNMA3, DLL1, PRR16, TMEM120B, STEAP3, CCDC83, FGB, ACSM2A, BTBD9, BMX, SLC35D2, MNMIP1, PHF1, PLTP,
ATP6V1B1, SMARCA2, ISOC1, SLC4A4, MNS1, CYSLTR2, ENTPD6, AGMAT, HMGCS2, TM4SF4, DBNL, ADCY4, CEP250, ZNHIT6, CDHR2, SRSF2, UNC93A, SYT9, PARVG, IL17B, CCL28, ENOX2, DNAJC1, DPF3, MOB3B,
EXOSC3, MGMT, BIN1, PRODH2, TRIM2, INS, HTR3B
